microRNA set: tolerance induction to lipopolysaccharide (GO:0072573)
Species: Homo sapiens
Database: miEAA, GO Annotations indirect mature

microRNAs (68):
hsa-miR-3679-3p, hsa-miR-523-5p, hsa-miR-19b-3p, hsa-miR-3688-3p, hsa-miR-580-5p, hsa-miR-6887-3p, hsa-miR-21-5p, hsa-miR-6875-3p, hsa-miR-518e-5p, hsa-miR-5582-3p, hsa-miR-23a-3p, hsa-miR-23c, hsa-miR-4670-3p, hsa-miR-548am-3p, hsa-miR-519c-5p, hsa-miR-19a-5p, hsa-miR-4729, hsa-miR-19a-3p, hsa-miR-573, hsa-miR-24-3p, hsa-miR-5700, hsa-miR-125a-5p, hsa-miR-520g-5p, hsa-miR-518f-5p, hsa-miR-548ae-3p,
hsa-miR-548x-3p, hsa-miR-2278, hsa-miR-520c-5p, hsa-miR-548aq-3p, hsa-miR-18a-5p, hsa-miR-23b-3p, hsa-miR-4635, hsa-miR-4659a-3p, hsa-miR-6507-5p, hsa-miR-4667-3p, hsa-miR-6826-3p, hsa-miR-412-3p, hsa-miR-125b-5p, hsa-miR-6795-3p, hsa-miR-29a-3p, hsa-miR-5692a, hsa-miR-5093, hsa-miR-6837-3p, hsa-miR-29b-3p, hsa-miR-526a-5p, hsa-miR-522-5p, hsa-miR-374a-5p, hsa-let-7e-5p, hsa-miR-26b-5p, hsa-miR-4777-5p,
hsa-miR-518d-5p, hsa-miR-505-3p, hsa-miR-586, hsa-miR-4709-3p, hsa-miR-3616-5p, hsa-miR-4659b-3p, hsa-miR-141-5p, hsa-miR-519a-5p, hsa-miR-548aj-3p, hsa-miR-335-3p, hsa-miR-130a-5p, hsa-miR-3658, hsa-miR-548j-3p, hsa-miR-3185, hsa-miR-6754-3p, hsa-let-7a-5p, hsa-miR-519b-5p, hsa-miR-548ah-3p
